Organism: Rattus norvegicus
Source: PathWhiz, Enrichment Map gene sets
Note: members projected from human orthologs

Genes (27):
Slc6a3, Atp1a4, Cacna2d2, Atp1b3, Atp1b2, Chrnb2, Atp1a1, Atp1a2, Oprm1, Slc6a2, Scn1b, Atp1a3, Grin1, Grin2a, Pcsk2, Cacnb1, Atp1b1, Kcnd2, Adra1a, Chrna4, Cacna1a, Slc6a4, Scn10a, Drd1, Fxyd2,
Htr1a, Pomc

Pathway: Prilocaine Action Pathway
Identifier: PW000407
